# NRBP1 (nuclear receptor binding protein 1)

Organism: Homo sapiens
Source: KEA3, prePPI library
Content: binding partners predicted by PrePPI

Interacting proteins (391):
PLK3, PKN3, TBCK, GNB1, SIK2, CDK15, PSKH1, PXK, SEC23B, ULK2, CDC42BPG, TSC22D4, ATM, PRKACA, STAT3, BUB1B, DAPK3, CAMKK1, KIT, DDX3X, KSR1, SHC1, TSC22D1, MAPK13, PRKCD,
AURKA, CDK16, TRAF2, VAV1, LIMK1, SRPK2, SRC, MAP3K1, DSTYK, MAP3K4, MAP2K4, ATL2, NR1H2, PRKCI, MAST1, MAP2K7, CDK10, LIMK2, ELOB, MKNK2, MMS19, BCAP31, SMAD3, MAP2K3, CD2AP,
TSSK4, PTK7, TRIB2, MAP3K6, GRK6, RPS6KA3, STK16, CFL1, MAP2K2, RHOA, NEK6, EGFR, ILK, GSK3A, MAP3K13, CAMK1, CDK4, PAK6, CAMK2A, NRBP1, RIPK2, PAK2, COPB1, RYK, CDC42BPB,
ERN2, CAMK1D, CSNK1D, HSP90AB1, MAP4K5, IKBKE, CDK5, GRB2, STK39, ROR1, ELP2, SCYL2, ARRB1, RIPK1, PRKCB, PRKD1, CAPN1, GOSR1, ALK, COPS5, STK4, EIF2AK2, SEC61A1, CA10, SQSTM1,
TEC, ITK, PSKH2, MAPK14, CDKL2, MAP3K5, CDK11B, GOLGA5, RPS6KC1, MAP4K3, TRIB3, YWHAG, PAK4, MAP4K1, JAK1, PRKG2, PAK3, FGFR4, BUB1, TRAPPC4, COPE, SCAMP2, RET, MAPK8, ERGIC1,
CDK13, MEPCE, CSNK2B, HSPA8, ELOC, SEC22B, BPGM, CLK2, TRIM28, MAPK12, DNM2, DDR1, ARAF, PREB, BRAF, MAP3K14, TRAPPC2L, PLK2, AMHR2, ABL2, SIK1, STK25, TRAPPC3, DYRK1B, TMX1,
MAPKAPK5, AKT2, CDK9, SLK, NEK9, BET1, GRK2, BRSK1, CCND2, YWHAQ, PRKCZ, ATL3, PAK1, HSPA5, CSNK1G2, HCK, SART3, RPE, LMAN1, SGK3, PIM1, MLF1, CDK14, TESK1, SAR1A,
GADD45A, MAP3K3, ERBB2, ABL1, BLK, TK1, ACVR2B, IRAK1, NEK8, PRKCE, YKT6, STK40, CDK8, COPA, CAMK2G, GSK3B, YWHAE, CDC37, OXSR1, PTK2, CAMK2B, HDAC1, CDK7, LYN, RPS6KA2,
MAST3, MAPK6, CSNK1E, MARK2, PRKACB, RPS6KB2, STK38L, STAT1, HTT, COPG1, SEC24B, VRK3, AKT1, GOSR2, LTK, MAP4K2, YWHAH, GNB2, PRKX, SEC31A, VCP, TSSK1B, PHKG1, MAP2K1, COG3,
CSNK2A2, NAPA, CSNK1A1, EIF4A3, STK3, RAB2A, CDKN1A, SCYL1, PPM1G, PRKCA, TGFBR1, MAP3K2, GNAI2, BMPR2, CCND3, SNRK, ULK1, FGFR1, MAPKAPK3, APP, OS9, VAMP7, PPP1CC, DCLK2, SPEG,
SEC24D, MKNK1, PDPK1, MYLK, PIK3R4, STK17A, RIPK3, ARFGAP1, DCLK1, PLK1, MELK, MAP3K10, TRIB1, IKBKB, FYN, MAP3K8, GRK5, IRAK4, USE1, SEC23A, MAPK15, DYRK1A, CSNK1A1L, SEC24C, YES1,
AP1M1, GOPC, CASK, LATS2, PHKG2, WNK2, CSK, CSNK2A3, NPR1, LMNA, PACS1, JAK3, CHEK1, PKN1, MATK, SEC22C, CCND1, NUAK1, SGK2, PLK4, TRAF6, NUAK2, MAP3K7, MARK1, CHUK,
MASTL, MPPE1, RPS6KB1, EIF2AK1, CTNNB1, MAP3K11, CLTC, PKDCC, RPS6KA1, SEC24A, PKM, RAF1, MAP3K12, RPS6KA5, DDR2, PRKAR2A, AP2A1, LRIF1, RAC3, DAPK1, PDGFRA, PRKD2, MAST2, EP300, MARK4,
CAMKK2, PRKACG, STK38, KSR2, YWHAB, HGS, MARK3, SGK1, PRKG1, FRK, SEC13, PTK2B, LATS1, MAP3K9, CDK5R1, NRK, TRAPPC1, BMX, PKMYT1, MAPK3, STK17B, PRKAA1, PRKD3, MAPK1, STK32C,
CDK1, CAMK2D, RPS6KA4, ACVR1, GBF1, PTK6, DAPK2, CLK3, NEK3, NRBP2, CIT, CILK1, MAPKAPK2, LDLRAP1, SPAST, KALRN, RIBC2, PEX3, ZW10, IGF1R, PRKCQ, DYNLT1, JAK2, YWHAZ, NLK,
STX18, TRAPPC8, CDK2, PPP2R1A, NEK11, CSNK2A1, TAOK2, TP53, STK24, PAK5, STK11, ELAVL1, MAPK8IP3, TLK1, PRKCH, MAP3K20
